Organism: Xenopus laevis
Source: Alliance of Genome Resources disease annotations
Evidence codes: IEA electronic annotation

Associated genes (1):
- alg1.L (ALG1, chitobiosyldiphosphodolichol beta-mannosyltransferase L homeolog): implicated via orthology, IEA based on ALG1 (Hsa)

Disease: congenital disorder of glycosylation Ik
A congenital disorder of glycosylation I that is characterized by severe developmental and psychomotor delay, muscular hypotonia, intractable early-onset seizures, and microcephaly and has material basis in homozygous or compound heterozygous mutation in the gene encoding beta-1,4-mannosyltransferase on chromosome 16p13.
Identifier: DOID:0080563
Synonyms: ALG1-congenital disorder of glycosylation; ALG1-related condition; CDG1K; CDG Ik; CDGIk; congenital disorder of glycosylation 1k
Parent terms: is a congenital disorder of glycosylation type I; is a autosomal recessive disease
